NDUFC1
Homo sapiens, miEAA, NPInter mature

microRNAs (84):
- hsa-miR-3666
- hsa-miR-548l
- hsa-miR-34c-3p
- hsa-miR-135b-3p
- hsa-miR-130b-3p
- hsa-miR-300
- hsa-miR-410-3p
- hsa-miR-520a-3p
- hsa-miR-549a-3p
- hsa-miR-103a-2-5p
- hsa-miR-29b-2-5p
- hsa-miR-19a-3p
- hsa-miR-892b
- hsa-miR-3125
- hsa-miR-551b-5p
- hsa-miR-491-3p
- hsa-miR-105-3p
- hsa-miR-187-3p
- hsa-miR-578
- hsa-miR-626
- hsa-miR-138-2-3p
- hsa-miR-518a-3p
- hsa-miR-155-3p
- hsa-miR-301a-3p
- hsa-miR-149-3p
- hsa-miR-4257
- hsa-miR-23b-3p
- hsa-miR-548n
- hsa-miR-132-3p
- hsa-miR-4295
- hsa-miR-342-3p
- hsa-miR-1251-5p
- hsa-miR-19b-1-5p
- hsa-miR-23c
- hsa-miR-1272
- hsa-miR-551b-3p
- hsa-miR-365a-3p
- hsa-miR-31-5p
- hsa-miR-338-3p
- hsa-miR-374b-3p
- hsa-miR-454-3p
- hsa-miR-107
- hsa-miR-23a-3p
- hsa-miR-576-3p
- hsa-miR-130a-3p
- hsa-miR-212-5p
- hsa-miR-421
- hsa-miR-29a-5p
- hsa-miR-551a
- hsa-miR-365b-3p
- hsa-miR-346
- hsa-miR-33b-3p
- hsa-miR-298
- hsa-miR-16-1-3p
- hsa-miR-527
- hsa-miR-219a-5p
- hsa-miR-409-5p
- hsa-miR-942-5p
- hsa-miR-1322
- hsa-miR-744-3p
- hsa-miR-1203
- hsa-miR-532-3p
- hsa-miR-4782-5p
- hsa-miR-1229-3p
- hsa-miR-496
- hsa-miR-500b-5p
- hsa-miR-362-5p
- hsa-miR-136-3p
- hsa-miR-33a-3p
- hsa-miR-374a-3p
- hsa-miR-100-5p
- hsa-miR-34b-3p
- hsa-miR-874-3p
- hsa-miR-381-3p
- hsa-miR-6088
- hsa-miR-145-3p
- hsa-miR-301b-3p
- hsa-miR-525-3p
- hsa-miR-548p
- hsa-miR-186-3p
- hsa-miR-569
- hsa-miR-664a-3p
- hsa-miR-2117
- hsa-miR-135a-5p
